Organism: Schizosaccharomyces pombe
Source: PomBase single-locus phenotype annotations

Genes whose perturbation gives this phenotype (5):
- arp8 (Ino80 complex subunit Arp8): arp8-4A (amino_acid_mutation, Not assayed or wild type, microscopy) PMID:39387272; arp8::ura4+ (disruption, Not assayed or wild type, microscopy) PMID:39387272
- hhp1 (serine/threonine protein kinase (CK1 family) Hhp1): hhp1delta (deletion, microscopy) PMID:39387272
- pcf1 (histone H3-H4 chaperone, CAF assembly factor (CAF-1) complex subunit A Pcf1): pcf1-PIPmut (amino_acid_mutation, Not assayed or wild type, microscopy) PMID:38376141; pcf1delta (deletion, microscopy) PMID:38376141; pcf1-ED* (amino_acid_mutation, Not assayed or wild type, microscopy) PMID:38376141; 1 more
- rad52 (DNA recombination mediator Rad52 (previously Rad22)): rad52-S365D (amino_acid_mutation, Not assayed or wild type, microscopy) PMID:39789818
- rqh1 (RecQ type DNA helicase Rqh1): rqh1delta (deletion, microscopy) PMID:25965521

Further genes annotated to more specific terms (84):
- asf1 (histone H3-H4 chaperone Asf1)
- atd1 (aldehyde dehydrogenase)
- atd2 (aldehyde dehydrogenase)
- bdf1 (Swr1 complex bromodomain subunit Bdf1)
- bdf2 (bromodomain-containing protein)
- brc1 (BRCT domain protein Brc1)
- cbf11 (DNA-binding transcription factor, CBF1/Su(H)/LAG-1 family Cbf11)
- cdc17 (ATP-dependent DNA replication ligase Cdc17)
- cdc22 (ribonucleoside reductase large subunit Cdc22)
- cdc27 (DNA polymerase delta subunit Cdc27)
- cdc45 (DNA replication pre-initiation complex subunit Cdc45)
- cdc6 (DNA-directed DNA polymerase delta Cdc6)
- cds1 (replication checkpoint kinase cds1)
- clr4 (histone lysine H3-K9 methyltransferase (Suv39) Clr4)
- csn1 (COP9/signalosome complex subunit Csn1)
- ctf18 (Ctf18 RFC-like complex subunit Ctf18)
- ctp1 (CtIP family endonuclease)
- cut14 (condensin complex SMC subunit Smc2)
- dcd1 (deoxycytidylate deaminase)
- dcr1 (dicer)
- drp1 (RINT1 family protein)
- dsk1 (SR protein-specific kinase Dsk1)
- edc1 (protein Edc1)
- elf1 (AAA family ATPase Elf1)
- fmd1 (glutathione-dependent formaldehyde dehydrogenase)
- fml1 (ATP-dependent 3' to 5' DNA helicase)
- gad8 (serine/threonine protein kinase (AGC family) Gad8)
- hhf2 (histone H4 h4.2)
- hrq1 (RecQ type DNA helicase Hrq1)
- htb1 (histone H2B Htb1)
- hus1 (checkpoint clamp complex protein Hus1)
- maf1 (RNA polymerase III-inhibiting protein Maf1)
- mcb1 (mini-chromosome maintenance complex-binding protein mcb1)
- mcm2 (MCM DNA helicase complex subunit Mcm2)
- mcm4 (MCM DNA helicase complex subunit Mcm4)
- mcm6 (MCM DNA helicase complex subunit Mcm6)
- mcm7 (DNA replication licensing factor Mcm7)
- mis4 (adherin Mis4)
- mms1 (E3 ubiquitin ligase complex subunit Mms1)
- mrc1 (claspin)
- mre11 (Mre11 nuclease)
- mst1 (histone acetyltransferase, KAT5 family Mst1)
- mto1 (gamma tubulin complex linker Mto1)
- mus7 (DNA repair protein Mus7/Mms22)
- mus81 (Holliday junction resolvase subunit Mus81)
- nbs1 (Mre11 complex BRCT domain subunit Nbs1)
- new13 (protein new13)
- nrm1 (protein nrm1)
- pmt3 (small ubiquitin-like modifier pmt3)
- pnk1 (DNA kinase/phosphatase Pnk1)
- pol1 (DNA-directed DNA polymerase alpha catalytic subunit POL1)
- ppa1 (serine/threonine protein phosphatase PP2A catalytic subunit Ppa1)
- ppa2 (serine/threonine protein phosphatase PP2A catalytic subunit Ppa2)
- rad1 (checkpoint clamp complex protein Rad1)
- rad16 (DNA repair endonuclease XPF)
- rad17 (RFC-like checkpoint protein Rad17)
- rad26 (ATR checkpoint kinase regulatory subunit Rad26)
- rad3 (ATR checkpoint kinase Rad3)
- rad50 (DNA repair protein Rad50)
- rad51 (RecA family recombinase RAD51)
- rad54 (DNA repair protein)
- rad9 (checkpoint clamp complex protein Rad9)
- res2 (MBF transcription factor complex subunit Res2)
- rfc3 (DNA replication factor C complex subunit Rfc3)
- rgf1 (RhoGEF family guanine nucleotide exchange factor Rgf1)
- sfh1 (RSC complex subunit Sfh1)
- slx4 (structure-specific endonuclease subunit Slx4)
- srr1 (SRR1 family protein, DNA-repair associated protein, Srr1, conflicting annotations across species)
- srs2 (UvrD subfamily ATP-dependent DNA helicase)
- ssb1 (DNA replication factor A subunit Ssb1)
- ssb3 (DNA replication factor A subunit Ssb3)
- ste20 (target of rapamycin complex 2 subunit ste20)
- swi1 (replication fork protection complex subunit Swi1)
- swi10 (DNA repair endonuclease non-catalytic (ERCC1) subunit Swi10)
- swi3 (replication fork protection complex subunit Swi3)
- tdp1 (tyrosyl-DNA phosphodiesterase 1)
- tel2 (TTT co-chaperone complex LRR repeat subunit Tel2)
- tor1 (TORC2 serine/threonine protein kinase Tor1)
- ubp2 (ubiquitin hydrolase Ubp2)
- vid21 (NuA4 histone acetyltransferase complex scaffold subunit Vid21/Eaf1)
- wdr70 (WD repeat-containing protein)
- wss1 (DNA repair WLM domain metallopeptidase Wss1)
- wss2 (ubiquitin/metalloprotease fusion protein)
- yox1 (MBF complex corepressor Yox1)

Phenotype: increased number of Rad52 foci
A cell phenotype in which the number of sites at which the protein Rad52 (also called Rad22) accumulates is greater than normal.
Identifier: FYPO:0004709
Synonyms: increased number of Rad22 foci
Parent terms: is a abnormal cellular physical quality phenotype
Child terms with annotated genes: increased number of Rad52 foci during vegetative growth (82); increased number of Rad52 foci during G0 to G1 transition (3)
